AAAGCGC
Homo sapiens, miEAA, miRBase Seed family mature

microRNAs (6):
- hsa-miR-518a-3p
- hsa-miR-518b
- hsa-miR-518c-3p
- hsa-miR-518d-3p
- hsa-miR-518f-3p
- hsa-miR-526a-3p
